Organism: Homo sapiens
Source: Enrichr library BioPlex 2017
Set type: proteins that physically interact with the named protein or belong to its complex
Resource: http://bioplex.hms.harvard.edu/

Genes (18):
- APBA3 (amyloid beta precursor protein binding family A member 3)
- CEP72 (centrosomal protein 72)
- PGBD1 (piggyBac transposable element derived 1)
- PRKG1 (protein kinase cGMP-dependent 1)
- PSME3 (proteasome activator subunit 3)
- RFPL4B (ret finger protein like 4B)
- STX12 (syntaxin 12)
- STX7 (syntaxin 7)
- TNFRSF19 (TNF receptor superfamily member 19)
- VWCE (von Willebrand factor C and EGF domains)
- ZCCHC7 (zinc finger CCHC-type containing 7)
- ZKSCAN4 (zinc finger with KRAB and SCAN domains 4)
- ZNF232 (zinc finger protein 232)
- ZNF24 (zinc finger protein 24)
- ZNF397 (zinc finger protein 397)
- ZNF483 (zinc finger protein 483)
- ZSCAN20 (zinc finger and SCAN domain containing 20)
- ZSCAN32 (zinc finger and SCAN domain containing 32)

Gene set: ZKSCAN1
